# Epidermolysis Bullosa Simplex 2E with Migratory Circinate Erythema

Organism: Rattus norvegicus
Source: Rat Genome Database disease ontology annotations
Evidence codes: ISO sequence orthology

Genes annotated directly (1):
- Krt5 (keratin 5): ISO from CTD; ISO from OMIM; ISO from ClinVar PMID:25741868

Identifier: DOID:9008678
Synonyms: EBS2E; epidermolysis bullosa simplex with migratory circinate erythema
Parent terms: is a epidermolysis bullosa simplex; is a Erythema
